Transcription factor: CREB3L2 (cAMP responsive element binding protein 3 like 2)
Species: Homo sapiens
Database: ChEA3 tissue library, pancreas
Content: genes co-expressed with the factor in samples of this tissue

Co-expressed genes (300):
SEPTIN3, STXBP1, SYN1, ST8SIA3, IDS, NMNAT2, NRCAM, AKAP11, ENAM, ELAPOR1, CACNA2D2, SEC24D, AFF4, SIK3, PGR, TMEM178B, LRRC4, NFASC, ARMCX4, ENPP2, BACE1, LONRF2, NAV1, GABRB3, FOXO1,
SIK2, KCND3, MTMR7, ATP9A, KIAA0319, GPR75, AFF1, EPB41L3, FAM167A, RGS7, PARM1, RAB3B, ANKH, PCDHGA2, INA, CHST9, MFSD6, GNAO1, ELL2, UNC13A, ABLIM1, TNKS, RNF150, FMN2, MAP2,
TMOD2, APC, RAB3C, VEZF1, GPRASP3, WDFY3, UBQLN2, KIF5A, SGPP2, PEG10, UBR3, ARFGEF3, ST18, UNC79, ARCN1, GGA2, KLHL42, GCH1, RASGRF1, SCN3B, PCSK2, NLGN1, SSR1, ADCY1, HS6ST3,
SLC7A8, CSRNP3, DACH1, SEMA5A, CLIP3, PDE3B, AP1G1, FRS2, LRRTM2, CLOCK, DNAJC6, BCL9, NR3C2, PLCXD3, GNAI1, CYP4V2, SLC23A2, SLC7A2, PDE8B, DCAF10, GLIS3, CACNA1D, VWA5A, ADGRG2, SEC24B,
PAFAH1B1, CTA-246H3.8, PCDHA5, RCAN2, CERS6, COBLL1, SNAP91, LATS1, PBX3, HTR1F, SLC25A53, ARNT2, SCG3, WAC, SEC31A, PAK3, GALNT13, BRAF, PAPSS2, NCAM1, SOX5, SMG7, ZNF275, SEMA6D, LIG4,
RCAN3, MAPK10, BMPR2, TOX, PEG3, GRIA3, TMEM255A, CDK5R2, PPP3CB, APPL2, KCNMA1, MEGF9, KSR2, RAPGEF4, TMED8, SYT11, OTUD4, SLC4A10, SORT1, ATP6V0A1, TMOD1, CERKL, NEO1, TNKS2, CACNB2,
SMARCA2, BPNT2, TOM1L1, ETV1, PDZD8, GSK3B, PCDHA8, ZSWIM5, TAB2, GRIK2, ZFP28, SETBP1, PRLR, NOL4, MAP1B, BSN, CLSTN2, DSCAM, PIAS1, PREPL, USP34, CORO2B, MUC13, SYNJ1, FAM120B,
TUNAR, ZFP3, PKD2, MAP7, ATG2B, HIPK2, PLPPR4, A1CF, MEF2A, FRRS1L, FNDC3A, ZMYND11, RTN1, VSTM2A, MYO1B, OCRL, CPNE4, SLC38A4, MARK1, PCLO, KIF5C, MYO1D, BLTP1, KCNIP1, BCOR,
ZNF280B, PJA2, PAPPA2, VPS37A, TAPT1, UFL1, ARHGEF12, TMEM236, FGF12, XPR1, FAP, RAPH1, AMIGO1, CD46, AGFG1, MSI2, SYNJ2, RALGPS1, TSHZ1, LINGO2, SYT7, SLC30A8, IQSEC3, RAB3GAP2, SH3GL2,
TXNDC11, MLIP, COG6, KLHDC10, GAD2, KCNC1, PDK3, MYO3A, ZBTB21, MAP6, NRXN1, EPM2AIP1, MAMLD1, KL, PLEKHM3, GPRIN3, PCDHB15, PCDHB4, CNTN4, BTRC, TRIM2, UBE2D3, RGP1, SLC6A17, SHISA7,
PRR14L, GPX3, WASL, NCOA1, SDK1, ATP6V1B2, ANKRD17, ESRRG, PDE4DIP, UTP3, CERK, PPP4R4, DYNLL2, TMEM200A, DENND11, TBL1X, SV2A, ASTN1, ZHX3, NF1, KIF3B, G3BP2, GPR119, TNR, SYT13,
UBL3, GCNT4, NSF, NBEA, SOS2, TPP1, PCDHGB3, PGRMC2, PAX6, GNAS, MIGA1, FRY, KIF1B, PITRM1, CCDC6, AP3B2, ZFYVE9, PTBP3, FYCO1, TENM1, DTNA, RP11-553K23.2, DIP2C, MYO5A, FAR2P2
